NEDD8 conjugating enzyme activity
Danio rerio, Gene Ontology annotations

Isoenergetic transfer of NEDD8 from one protein to another via the reaction X-NEDD8 + Y = Y-NEDD8 + X, where both the X-NEDD8 and Y-NEDD8 linkages are thioester bonds between the C-terminal amino acid of NEDD8 and a sulfhydryl side group of a cysteine residue.

Identifier: GO:0061654
Parent terms: is a NEDD8 transferase activity; is a ubiquitin-like protein conjugating enzyme activity
Aspect: molecular function
Evidence codes: IEA electronic annotation; ISS sequence or structural similarity

Genes annotated directly (2):
- ube2f (ubiquitin-conjugating enzyme E2F (putative)): enables, IEA; ISS
- ube2m (ubiquitin conjugating enzyme E2 M): enables, IEA
